Relations of Homo sapiens ADAM19 in MSigDB transcription factor motif sets, through Pathway Commons

ADAM19 has its expression controlled by HNF1A; LEF1; MAZ.